Organism: Gallus gallus
Source: Gene Ontology annotations
Aspect: cellular component
Evidence codes: IEA electronic annotation; TAS traceable author statement

Genes annotated directly (2):
- AGRN (agrin): located in, TAS PMID:28040522; IEA
- HSPG2 (heparan sulfate proteoglycan 2): located in, IEA

GO term: gel phase of basement membrane
Gel formed of proteglycans filling the basement membrane ECM space.
Identifier: GO:0140148
Parent terms: is a external encapsulating structure; part of basement membrane
